microRNA: hsa-miR-2355-5p
Species: Homo sapiens
Database: ENCORI (starBase), predicted sites supported by Argonaute CLIP-seq

Targets (797):
ELOVL4 MED1 ZNF76 SMAD3 TP53I11 SNX11 CTNND1 SREK1 SNX16 CELF1 SMARCD2 DYNC1LI2 EIF3E G3BP2 MVB12B KLHL20 PLAGL2 COPS7A ZNF629 MGRN1 KLHL12 SERINC3 PTGES PHF8 SLC45A4
DGKG RSL24D1 NIBAN2 LMO7 RPL28 PTAR1 GATAD2B CCDC85C MARCKSL1 ZFP62 AKR1B1 GRHL2 ALPP CNOT6L CAVIN1 SETD4 FJX1 NPTXR ZNF24 ARHGAP35 GALNT2 DCUN1D1 HABP4 FBLN7 ITCH
IQSEC2 TBC1D2B EEF2K IVD MAPRE1 GABRG2 FMNL3 MBNL2 PPP1R3E ZNF789 CHD2 TGIF2 GPATCH8 HMGXB4 KCTD2 IPMK SIN3A NFIA SDHA GCC1 FBXL19 SLC35E3 SORBS1 VMP1 DCTN2
PISD SCN1B CERS2 SNX1 CDK5R1 SH3BP2 PAX6 PLXNA4 UNC13A BTBD3 CBL RAPGEF1 GDE1 QKI CHEK1 MGAT5 TAOK1 DGCR2 RHOG MYRF RAB11FIP4 STRADA ZNF84 TCP11L1 ENDOD1
USP12 CSRNP2 TBC1D16 MKLN1 AFMID HSPB8 CACNA1E ITPRIP ONECUT2 MTCL2 FGFBP3 ATG12 RREB1 CYCS PNRC2 RICTOR RBM14-RBM4 NDST1 HRK ASAH2B VAPA GRAMD4 ACSL3 BLTP3A CLCN5
PRC1 HOXB5 STK35 SOAT1 SLC1A5 SMG1 ARFGAP2 BSN ZNF266 SERPINB9 ZNF341 FOSL2 CHSY1 IRGQ CREBZF ASPH SV2A BCL2 CCND2 CEMIP2 CHML TMEM59L CD47 ZC3H12C TMEM64
PDE1C LGSN BET1L LYSMD3 KCMF1 MTPN PSKH1 ZDHHC5 SLC25A37 NOTCH1 INTS6 SEC22C NFIC EIF2AK2 C1QTNF6 TXNRD2 EHF CTSL ZNF562 HUWE1 AP001931.2 DDX6 LRFN3 CPD ARID3A
MRPL30 SLC41A1 SRCIN1 RAB5IF HNRNPR FSTL3 CLDN4 NOP16 SPINT2 GCN1 ARHGAP32 VASH1 ATG14 AGPAT3 PGAP6 TMX3 CYP1B1 CDC42BPB MYORG LTO1 MECP2 TBC1D14 CHMP3 GNPNAT1 TMPPE
ZNF35 TBL2 ZDHHC8 UBP1 ARFIP2 SETD2 SRPK2 UNC119B TRIO ATMIN VEGFA LMTK2 LARGE2 NCOA3 CTNNB1 RHOB FAM120AOS TCAF1 CAMKK2 SPATA18 FN3KRP ITPA CAPZA1 PPP4R3A ZFP91
CD22 CNOT9 MON1B SOX12 DENND4C RAB22A ZNF445 UBE2N POLR3D CDS2 IL6R PDLIM5 TVP23C STK24 SLC3A2 AMOTL1 NCOA4 EIF4G1 ZNF180 AGPS ZPR1 NFATC4 BRPF3 TATDN2 NOVA2
RRM1 RAB14 TOMM22 RAD1 LIMD1 FOXG1 DNAJC6 AC015813.2 SPRED2 GPAM SRFBP1 TMOD2 TRIM41 SLC7A2 RPA1 PCYT1A KIDINS220 NCS1 KLF7 RBM12B SLFN5 MYOCD NEURL1B ETF1 AGO1
SORL1 ASB6 MOCS3 ETS1 B4GALT1 MFN2 ZNF697 ELAVL2 KLF6 RFX3 KLHL21 CHST3 FOXJ3 FHIP2A CSRNP3 CDC123 TP53BP1 PPM1F NKAPD1 TK2 TMEM184B FSTL1 ATXN2L SLC22A23 PGAP1
PLXNA2 SLC7A6 BAZ2A ERF SLC1A4 CAMSAP2 PIGT TOP1 MAF CSNK1G3 ARHGEF17 RBBP9 UBAP1 PAFAH1B1 MYD88 TBC1D13 NMNAT2 ENSA ABI3BP ARHGAP1 TIE1 SAP30BP BRWD3 PIK3R1 S100A16
TLE4 RAB34 KLHL23 SSH2 SCAP ACTR6 CRY2 PRKACA NCR3LG1 ZSCAN25 SFMBT2 BTBD9 IGF2BP1 CPEB3 CD83 POGLUT3 ZNF322 EPC1 ZBTB4 AC068831.6 MB HIPK1 ZBTB21 CXCL12 AR
GTF3C4 WIPF2 BTG1 NUFIP2 PIGC SYT4 KMT2A CYLD PRMT2 DSTYK SLC7A11 KCTD5 LMAN2L LRP4 NFIX ZBTB47 RANBP9 GATD3 ZER1 TEAD1 NFKBIE GABARAPL1 ZFHX3 RAB1B GNA11
STK17B TNRC6A AVL9 DPYSL2 SYPL1 ERRFI1 ELF3 KAT6A GANAB PEX26 PHF1 SOX5 KPNA4 PINK1 ZFP90 RNF144A PHB2 HOMER1 TERF1 TICRR CBX5 CTIF NID1 ZNF587 MOSMO
ZFP36L2 PTPN11 CDC42BPA MYO9A USF3 ZCCHC24 GAS2L1 POU2F1 FAM171A2 SLC1A2 LGALS8 ERP29 ATP2B4 MYLK RBPJ MRPS18A EREG GUCY1A2 PHLDA1 SCD HNRNPK NPEPPS GIGYF1 MAT2A FITM2
MYO1B AP000295.1 GPNMB GFOD1 KRT8 ARHGAP19 RARA WWTR1 ARL4A TMEM167B ERAL1 RIPOR3 AL358472.7 FNDC3B SENP1 UQCC1 FAF2 PIM1 CLOCK SIRT1 PANK3 BROX MPZL1 CDK19 TIRAP
GLUD1 EMP1 KDM7A DKK3 ARHGAP5 INPPL1 TGIF2-RAB5IF PBX1 BTG2 NSD1 BEND4 ALDH3A2 GLS FZD5 RETREG3 CLCF1 ZNF217 KLF3 TPCN2 ELK1 VASP IFNAR2 LPGAT1 PSD3 ZNF286A
THUMPD1 ZBTB7B MAVS CAMTA1 MDH1 PHF21A YWHAH AGFG1 AJUBA BCL2L13 NISCH EEIG1 THRAP3 IRAK1 TRAF7 KIAA0040 PIK3R3 KIRREL1 THAP3 TTBK2 CKAP4 ASB1 TRIM14 MEGF8 FADS1
EPHA2 CNOT12 WDR20 SRSF1 IL17RD ADIPOR1 NDUFS7 AP2B1 DIRAS1 C1QL3 BEND3 NAA40 RBFOX2 NAA10 FGF1 NALF2 TAPT1 SLC38A9 RNMT TCF3 PPP3CA NADK PPP2R5E NUMBL SELENOI
EDARADD H6PD TNPO2 UFC1 NFKB1 ZNF641 RAPGEF5 SEPTIN9 UFL1 PSME1 ASPNAT IGFBP5 ATE1 HYCC1 ATP1A2 SOX6 PHF20 MYO5A MLEC NCEH1 ARF1 PTPRA EME2 CTCF SLC7A5
ZNF704 MAN2A2 RNF145 KDM5C MTR WAC AFF4 SPOP TNPO1 DDX17 SV2B EPG5 ATP5MC2 SMARCD1 ABHD2 KCNJ3 RGP1 SMARCC2 HNRNPF FAM217B LAPTM5 HYOU1 SGTA ATL2 LMNB2
AGFG2 CCSER2 DST DAAM2 MEGF9 SYT7 TRPM4 TFRC CDKN1A GRB10 TCF4 FBXO3 TET2 PABPN1 ABT1 FAM168A HBS1L PEX19 FOXK1 TSR1 LASP1 RSBN1 INTS5 ADARB1 USP25
FYCO1 CD93 MIEF1 MID1 GNG7 ARHGEF9 PTP4A1 SLC38A1 NR4A3 F3 ANGEL2 ADGRB2 FNIP1 AL135905.2 C22orf39 RABL6 TTC39A MARVELD1 MAP3K3 JUP SOCS4 BCL2L2-PABPN1 ATF3 CDK16 SNAPIN
ADCY9 SRSF2 POM121 NTRK2 MRPL17 KLF12 EML1 KMT2D ELK4 MED28 KDM3B MIGA1 GDF11 METRN ITPRIPL2 HNRNPUL2 ANP32A ACTN4 TP53INP1 HNRNPH1 PAIP2B PHKB SRPRB AC022384.1 CLK4
ELN STX10 ITGA6 VPS35 CNIH2 CSNK1G1 MLXIP LPP AGPAT4 MAP3K1 MRPL34 CSNK2A1 WDR26 GALNT1 ANKRD52 RFWD3 HMGCS1 ADIPOR2 NOP9 ATF6 ATP6V0E2 PMAIP1 CREB3L2 SMC1A SCD5
MAPK1 NIPA1 PIK3CD PLD1 APH1A LRRC1 CCDC9B TRAPPC14 SLC35F1 EFNB1 ICMT LRP1 OSBP HIGD2A G3BP1 MEF2C SLC39A1 MYCN SAR1A ITGAV LRRFIP2 TM4SF1 PODXL SLC46A1 C6orf132
ITM2C URM1 MYSM1 TUFM THAP9 FAIM2 KLK6 ZDHHC3 PDK4 SLC35F2 BRI3BP METTL21A DIXDC1 MORN4 CRIM1 C5orf24 GGA3 BTN2A1 NRN1 ZNF181 EIF4EBP2 FAM8A1 POLR2F ZKSCAN1 PDGFC
CDCA5 FAM199X ARK2C KCNK5 FLNA HDGF SHROOM4 MAP7D1 TNS1 SORT1 ENTPD4 PFN2 FAM131B EIF5A UBN2 ZNF124 DBNL SACM1L SRF GLYR1 ATF7IP LUZP1 CCR7 SLC8A1 ZNF746
BCL9 CCNJL DUSP2 GCLC DTNA E2F4 UBE3A DNAJB5 CILK1 TSPAN14 ATXN1L ADGRL1 IPO9 FAM174A PPP1R16B ZNF740 ZNF70 INO80D ERCC2 POM121C SIK3 ZNF664 ATXN7L3B RIMS3 TRIB3
ABI2 SFXN4 NOTCH2 WWC1 PHC2 RBM14 GRINA ERBB2 LETMD1 INO80E AMFR PCMTD2 FOXP1 ORMDL3 PRKAR1A STC2 HNF4G SYNGR2 VANGL1 TNFRSF10A TVP23B PDCD6IP
